GO term: response to desiccation
Species: Drosophila melanogaster
Database: Gene Ontology annotations
Description: Any process that results in a change in state or activity of a cell or an organism (in terms of movement, secretion, enzyme production, gene expression, etc.) as a result of a desiccation stimulus, extreme dryness resulting from the prolonged deprivation of water.
Identifier: GO:0009269
Parent terms: is a response to water deprivation
Child terms with annotated genes: cellular response to desiccation (1)
Aspect: biological process
Evidence codes: IMP mutant phenotype

Genes annotated directly (3):
- adp (adipose): involved in, IMP PMID:6421774
- Desi (Desiccate): involved in, IMP PMID:20937803; IMP PMID:26610608
- ITP (Ion transport peptide): involved in, IMP PMID:30138334

Further genes annotated to more specific terms (1):
- CapaR (Capability receptor)
